microRNA set: BACE2
Species: Homo sapiens
Database: miEAA, NPInter mature

microRNAs (17):
hsa-miR-320a-3p hsa-miR-1323 hsa-miR-320b hsa-miR-520a-3p hsa-miR-548u hsa-miR-625-3p hsa-miR-320d hsa-miR-655-3p hsa-miR-525-3p hsa-miR-1197 hsa-miR-320c hsa-miR-516a-3p hsa-miR-516b-3p hsa-miR-1914-3p hsa-miR-3180-3p hsa-miR-127-3p hsa-miR-1253
